Phenotype: post-vent region
Organism: Danio rerio
Source: ZFIN single-gene phenotypes, by affected structure or process (part 3 of 4)
Aspect: zebrafish anatomy
Further genes annotated only to more specific terms: 597
Organism subdivision which is the part of the body posterior to the vent which includes the anal and caudal fins.
Identifier: ZFA:0001117
Parent terms: is a anatomical entity; is a organism subdivision
Child terms with annotated genes: caudal peduncle (1); caudal fin (366); anal fin (42); post-vent vasculature (410)

Genes whose perturbation gives this phenotype, continued:
- lamc1: (decreased length) lamc1<wi390Tg/wi390Tg> ZDB-PUB-121120-13
- drs: (curved dorsal) drs<rk14/rk14> ZDB-PUB-090422-9
- alms1: (curled) alms1<umd2/umd2> ZDB-PUB-190621-9
- dbl: (curved) dbl<m468> (AB) ZDB-PUB-060503-2; (curved) dbl<m587> (AB) ZDB-PUB-060503-2; (curved) dbl<m153> (AB) ZDB-PUB-060503-2
- smpx: (curved ventral) AB + MO1-smpx ZDB-PUB-210703-18; (curved ventral) AB + MO2-smpx ZDB-PUB-210703-18
- toporsa: (kinked) WT + MO1-toporsa ZDB-PUB-101222-34
- ift81: (curved ventral) WT + MO1-ift81 ZDB-PUB-081121-7; (increased curvature) ift81<hi409Tg/hi409Tg> ZDB-PUB-040719-10; (increased curvature) ift81<hi409Tg/hi409Tg> ZDB-PUB-170502-1
- slbp: (quality) slbp<ty77e/ty77e> ZDB-PUB-060503-2; (morphology) slbp<ty77e/ty77e> ZDB-PUB-970210-17
- maza (MYC-associated zinc finger protein a (purine-binding transcription factor)): (shape) WT + MO1-maza ZDB-PUB-120510-20; (decreased length) WT + MO1-maza ZDB-PUB-120510-20
- rpgrb: (decreased length) AB + MO2-rpgrb ZDB-PUB-091215-31; (increased curvature) AB + MO2-rpgrb ZDB-PUB-091215-31; (bent) WT + MO1-rpgrb ZDB-PUB-091023-28
- smad7 (SMAD family member 7): (decreased length) AB + MO1-smad7 ZDB-PUB-111129-35
- smc1al: (curved) smc1al<hi1113aTg> ZDB-PUB-141108-5
- usp44: (curled) AB + MO1-usp44 ZDB-PUB-100105-30; (necrotic) AB + MO1-usp44 ZDB-PUB-100105-30
- sch: (quality) sch<tr284/tr284> ZDB-PUB-060503-2
- hoxc13a: (has extra parts of type somite) hoxc13a<udc5/udc5> ZDB-PUB-240120-4
- gnl3l: (apoptotic) gnl3l<hi1437Tg/hi1437Tg> ZDB-PUB-131218-11
- kdm6al: (curved dorsal) WT + MO1-kdm6al ZDB-PUB-070920-10; (curved dorsal) WT + MO2-kdm6al ZDB-PUB-070920-10
- mvp (major vault protein): (shape) WT + MO3-mvp ZDB-PUB-120510-20; (decreased length) WT + MO3-mvp ZDB-PUB-120510-20
- rps27.1: (bent) WT + MO1-rps27.1 ZDB-PUB-141127-4
- unm_m130: (curved) unm_m130<m130> (AB) ZDB-PUB-060503-2; (curved ventral) unm_m130<m130> (AB) ZDB-PUB-970210-3
- nek8: (curved) WT + MO3-nek8 ZDB-PUB-120628-4
- hirip3: (decreased length) WT + MO1-hirip3 ZDB-PUB-120510-20; (shape) WT + MO1-hirip3 ZDB-PUB-120510-20
- unm_tj243: (curved) unm_tj243<tj243> ZDB-PUB-060503-2
- myl1: (bent) WT + MO1-myl1 ZDB-PUB-180915-5; (bent) WT + MO2-myl1 ZDB-PUB-180915-5
- snap29: (epidermis irregular spatial pattern) WT + MO1-snap29 ZDB-PUB-110811-13
- robo1: (decreased length) WT + CRISPR1-robo1 + CRISPR2-robo1 + CRISPR3-robo1 + CRISPR4-robo1 ZDB-PUB-220519-10
- pikfyve: (ventral side vacuolated) pikfyve<cq92/cq92> (AB) ZDB-PUB-210429-6
- ctps1b: (bent) AB + MO1-ctps1b ZDB-PUB-180923-1
- dynlt5: (curved) WT + MO1-dynlt5 ZDB-PUB-161203-11; (curved) WT + MO2-dynlt5 ZDB-PUB-161203-11
- dnm1a: (curved) AB + MO2-dnm1a + MO4-tp53 ZDB-PUB-230410-43; (curved) AB + MO1-dnm1a + MO4-tp53 ZDB-PUB-230410-43
- unm_tft74: (curved) unm_tft74<tft74/tft74> (AB) ZDB-PUB-110119-23; (morphology) unm_tft74<tft74/tft74> (AB) ZDB-PUB-110119-23
- socs4: (curved ventral) WT + MO2-socs4 + MO4-tp53 ZDB-PUB-220226-8; (curved ventral) WT + MO1-socs4 ZDB-PUB-220226-8; (curved ventral) WT + MO2-socs4 ZDB-PUB-220226-8
- prss59.1: (curved) prss59.1<szu3/szu3> ZDB-PUB-240129-8; (curved) prss59.1<szu3/+> ZDB-PUB-240129-8
- parp3: (increased curvature) WT + MO1-parp3 ZDB-PUB-110131-18
- pcsk5a: (curved) WT + MO1-pcsk5a ZDB-PUB-101011-29; (curved) WT + MO2-pcsk5a ZDB-PUB-101011-29
- cdh6: (bent) WT + MO2-cdh6 ZDB-PUB-070303-8; (decreased length) WT + MO2-cdh6 ZDB-PUB-070303-8; (decreased length) WT + MO1-cdh6 ZDB-PUB-070303-8; 1 more
- myh10: (curved) AB + MO1-myh10 ZDB-PUB-141203-64
- mkks: (morphology) WT + MO1-mkks ZDB-PUB-051214-11
- hoxa13b: (bent) WT + MO1-hoxa13b ZDB-PUB-090227-5
- cxadr: (curvature) AB + MO1-cxadr ZDB-PUB-071210-42; (curvature) AB + MO2-cxadr ZDB-PUB-071210-42
- setb: (decreased distribution) WT + MO3-setb ZDB-PUB-161025-42; (curved) WT + MO2-setb ZDB-PUB-161025-42; (curved) WT + CRISPR1-setb ZDB-PUB-161025-42; 2 more
- unm_m695: (curved ventral) unm_m695<m695> (AB) ZDB-PUB-970210-3
- chd2: (kinked) chd2<fdu902/+> (TU) ZDB-PUB-240828-10; (kinked) WT + MO1-chd2 ZDB-PUB-240825-12; (curved) WT + MO1-chd2 ZDB-PUB-240825-12; 1 more
- cdh23: (curved) cdh23<zf4078/zf4078> (TU) ZDB-PUB-230814-46; (curved) cdh23<zf4079/zf4079> (TU) ZDB-PUB-230814-46; (quality) cdh23<tc317e/tc317e> ZDB-PUB-060503-2; 3 more
- wdr73: (curved) WIK + MO1-wdr73 ZDB-PUB-150416-6
- usp19: (curled) WT + MO1-usp19 ZDB-PUB-100105-30
- rpl35: (deformed) AB + MO1-rpl35 ZDB-PUB-061229-22; (bent) AB + MO1-rpl35 ZDB-PUB-140317-34
- atxn3 (ataxin 3): (malformed) AB + MO1-atxn3 ZDB-PUB-100105-30
- atg7: (cell death increased occurrence) AB + MO1-atg7 ZDB-PUB-140321-6
- coasy (Coenzyme A synthase): (cell death increased process quality) AB + MO1-coasy ZDB-PUB-161129-5; (edematous) AB + MO1-coasy ZDB-PUB-161129-5; (curved) AB + MO1-coasy ZDB-PUB-161129-5; 2 more
- mib1: (melanocyte decreased amount) mib1<ta52b/+>; mib1<tfi91/+> ZDB-PUB-070303-40; (increased curvature) mib1<m132/m132> + MO4-mib1 ZDB-PUB-070303-40; (melanocyte decreased amount) mib1<m132/m132> + MO4-mib1 ZDB-PUB-070303-40; 27 more
- wipi1: (bent) TU + MO1-wipi1 ZDB-PUB-191219-7
- gli1: (curved ventral) gli1<ts269/ts269> ZDB-PUB-970210-11; (curved ventral) gli1<tm276b/tm276b> ZDB-PUB-970210-11; (curved) gli1<ts269/ts269> ZDB-PUB-060503-2; 4 more
- trim33: (ventral larval melanophore stripe has extra parts of type iridophore) trim33<tb222b/tb222b> ZDB-PUB-970210-32; (ventral larval melanophore stripe has extra parts of type iridophore) trim33<ty57/ty57> ZDB-PUB-970210-32; (ventral larval melanophore stripe has extra parts of type iridophore) trim33<tg234/tg234> ZDB-PUB-970210-32; 4 more
- appl2: (kinked) appl2<zf119/zf119> ZDB-PUB-080506-13
- rb1: (movement quality) rb1<te226a/te226a> ZDB-PUB-970210-34; (movement quality) rb1<ty85d/ty85d> ZDB-PUB-970210-34
- unm_tl27: (quality) unm_tl27<tl27> ZDB-PUB-060503-2
- ambra1a: (kinked) WT + MO1-ambra1a + MO4-tp53 ZDB-PUB-130201-15; (kinked) WT + MO2-ambra1a ZDB-PUB-130201-15; (curved) AB + MO1-ambra1a ZDB-PUB-140613-2; 2 more
- sart1: (curved) sart1<zf633/zf633> (TL) ZDB-PUB-201028-1; (curved) sart1<zf633/zf633>; sj2Tg ZDB-PUB-141127-2
- cfap57: (increased curvature) AB + CRISPR1-cfap57 + CRISPR3-cfap57 + CRISPR4-cfap57 ZDB-PUB-221220-6
- hps5: (increased curvature) WT + MO3-hps5 ZDB-PUB-191130-2; (increased curvature) WT + MO2-hps5 ZDB-PUB-191130-2
- nedd1: (decreased length) WT + MO1-nedd1 + MO2-nedd1 ZDB-PUB-100223-12
- snt: (curved ventral) snt<tg226c/tg226c> ZDB-PUB-970210-11; (curved) snt<tg226c/tg226c> ZDB-PUB-060503-2
- rpl38: (bent) AB + MO1-rpl38 ZDB-PUB-061229-22
- ran: (bent) AB + MO2-ran ZDB-PUB-160213-19; (decreased length) AB + MO2-ran ZDB-PUB-160213-19; (bent) AB + MO1-ran ZDB-PUB-160213-19; 1 more
- cc2d2a: (increased curvature) AB + CRISPR3-cc2d2a ZDB-PUB-221220-6; (increased curvature) AB + CRISPR1-cc2d2a + CRISPR2-cc2d2a + CRISPR3-cc2d2a ZDB-PUB-221220-6; (curved ventral) AB + CRISPR1-cc2d2a + CRISPR2-cc2d2a + CRISPR3-cc2d2a ZDB-PUB-221220-6; 4 more
- grhl3: (curved dorsal) TU + MO2-grhl3 ZDB-PUB-171216-5
- sv2a: (curved) sv2a<lv105/lv105> (AB) ZDB-PUB-220611-12
- slc2a10: (undulate) AB + MO2-slc2a10 ZDB-PUB-111129-35; (undulate) AB + MO1-slc2a10 ZDB-PUB-111129-35
- ori: (degenerate) ori<m769/m769> (AB) ZDB-PUB-970210-18; (quality) ori<m769> (AB) ZDB-PUB-060503-2
- piru: (curved) piru<tq213b/tq213b> ZDB-PUB-060503-2; (curved dorsal) piru<tq213b/tq213b> ZDB-PUB-970210-11
- nat8: (shortened) TU + MO2-nat8 ZDB-PUB-140816-15; (shortened) TU + MO1-nat8 ZDB-PUB-140816-15
- arl6ip1: (decreased length) AB + MO1-arl6ip1 ZDB-PUB-120326-14; (curved) WT + MO1-arl6ip1 ZDB-PUB-140404-13; (decreased length) AB + MO2-arl6ip1 ZDB-PUB-120326-14; 2 more
- fbxo7: (curled) WT + MO2-fbxo7 ZDB-PUB-121121-37; (curled) WT + MO2-fbxo7 + MO4-tp53 ZDB-PUB-121121-37; (curled) WT + MO1-fbxo7 ZDB-PUB-121121-37; 1 more
- unm_tg292a: (curved) unm_tg292a<tg292a> ZDB-PUB-060503-2
- kmt5aa: (decreased length) TU + MO1-kmt5aa ZDB-PUB-110207-18
- cep164: (apoptotic) WT + MO2-cep164 ZDB-PUB-141024-2
- ddx61: (curved) WIK + MO1-ddx61 ZDB-PUB-160805-3
- itgb1b: (undulate) WT + MO2-itgb1b ZDB-PUB-100929-2; (undulate) WT + MO3-itgb1b ZDB-PUB-100929-2
- pou5f3: (curved ventral) pou5f3<m216/m216> (AB) ZDB-PUB-970210-11; (curved ventral) pou5f3<m308/m308> (AB) ZDB-PUB-970210-11
- sdcbp2: (decreased length) AB + MO1-sdcbp2 ZDB-PUB-120314-11
- lasp1: (curved) AB + MO1-lasp1 + MO2-lasp1 + MO4-tp53 ZDB-PUB-230122-16; (curved) AB + MO1-lasp1 + MO2-lasp1 ZDB-PUB-230122-16
- rnf2: (apoptotic) rnf2<ibl30/ibl30> ZDB-PUB-130927-13; (apoptotic) rnf2<ibl31/ibl31> ZDB-PUB-130927-13
- unm_m611: (curved ventral) unm_m611<m611> (AB) ZDB-PUB-970210-3
- pkp2: (kinked) AB + MO1-pkp2 ZDB-PUB-121121-24
- dlx3b: (curved dorsal) dlx3b<zf3269/zf3269> ZDB-PUB-200304-17
- rpl24 (ribosomal protein L24): (bent) AB + MO1-rpl24 ZDB-PUB-061229-22
- snx5 (sorting nexin 5): (curved ventral) sd2Tg; y1Tg + MO1-snx5 ZDB-PUB-050818-2
- nbeal2: (hemorrhagic) WT + MO1-nbeal2 ZDB-PUB-110719-42
- aldoaa: (decreased length) WT + MO1-aldoaa ZDB-PUB-120510-20; (shape) WT + MO1-aldoaa ZDB-PUB-120510-20
- kif3b: (curved ventral) kif3b<jj203/jj203> ZDB-PUB-181114-25
- unm_tm340: (curved) unm_tm340<tm340> ZDB-PUB-060503-2
- elp3: (curved ventral) WT + MO1-elp3 ZDB-PUB-200207-22; (curved ventral) WT + MO2-elp3 ZDB-PUB-200207-22
- pja2: (increased curvature) WT + MO1-pja2 ZDB-PUB-171003-3; (decreased length) WT + MO1-pja2 ZDB-PUB-171003-3; (deformed) WT + MO1-pja2 ZDB-PUB-171003-3
- unm_m773: (curved ventral) unm_m773<m773> (AB) ZDB-PUB-970210-3
- kof: (curved) kof<rw309/rw309> ZDB-PUB-070820-12
- ift57: (curved ventral) WT + MO4-ift57 ZDB-PUB-080527-11; (curved ventral) ift57<hi3417Tg/hi3417Tg> ZDB-PUB-080527-11
- pals1a: (curled) pals1a<m520/m520> ZDB-PUB-081218-19
- prkceb: (curved dorsal) AB + MO1-prkceb ZDB-PUB-170214-186
- supt6h: (morphology) supt6h<m313/m313> (AB) ZDB-PUB-970210-18; (decreased size) WT + MO2-supt6h ZDB-PUB-080218-16; (quality) supt6h<m313/m313> (AB) ZDB-PUB-060503-2; 1 more
- uchl3 (ubiquitin carboxyl-terminal esterase L3 (ubiquitin thiolesterase)): (curled) AB + MO1-uchl3 ZDB-PUB-100105-30
- pax1b: (malformed) AB + MO1-pax1b + MO2-pax1b ZDB-PUB-140910-7; (decreased length) AB + MO1-pax1b ZDB-PUB-140321-46
- unm_ta222x: (curved) unm_ta222x<ta222x> (TU) ZDB-PUB-060503-2
- cep120: (curved) WT + MO1-cep120 ZDB-PUB-141102-1
- mep1a.2: (epidermis morphology) WT + MO1-mep1a.2 ZDB-PUB-100126-17
- flvcr1: (curved ventral) WT + MO3-flvcr1 ZDB-PUB-150325-14
- unm_m451: (curved dorsal) unm_m451<m451> (AB) ZDB-PUB-970210-3; (curved) unm_m451<m451> (AB) ZDB-PUB-060503-2
- lgals2a: (bent) WT + MO3-lgals2a ZDB-PUB-080908-3; (decreased length) WT + MO3-lgals2a ZDB-PUB-080908-3
- slc1a2b: (movement quality) slc1a2b<tk57/tk57> ZDB-PUB-970210-34
- coa6: (decreased length) WT + MO1-coa6 ZDB-PUB-180725-5
- unm_tw17b: (curved) unm_tw17b<tw17b> ZDB-PUB-060503-2
- scarb2a: (decreased pigmentation) scarb2a<hi1463Tg/hi1463Tg> ZDB-PUB-040708-1
- tbc1d23: (increased curvature) AB + MO2-tbc1d23 ZDB-PUB-170822-8; (increased curvature) AB + MO1-tbc1d23 ZDB-PUB-170822-8
- lin28b: (decreased length) AB + MO1-lin28b ZDB-PUB-140429-12
- dre-mir-731 (microRNA 731): (curved) WT + MO1-dre-mir-731 ZDB-PUB-181127-30; (apoptotic) WT + MO1-dre-mir-731 ZDB-PUB-181127-30
- rbp4: (morphology) WT + MO1-rbp4 ZDB-PUB-071023-20
- tp53: (neoplastic) tp53<zy7/+> (AB) ZDB-PUB-100119-13; (neoplastic) tp53<zy7/zy7> (AB) ZDB-PUB-100119-13
- sp2: (malformed) WT + MO1-sp2 ZDB-PUB-091215-39
- dnaaf4: (curved ventral) WT + MO3-dnaaf4 ZDB-PUB-160611-5; (curved ventral) dnaaf4<pr13/pr13> ZDB-PUB-160611-5; (curved ventral) WT + MO3-dnaaf4 + MO4-dnaaf4 ZDB-PUB-130805-19
- shha: (quality) shha<tbx392/tbx392> ZDB-PUB-060503-2; (quality) shha<tbq70> ZDB-PUB-060503-2
- med23: (curved ventral) WT + MO2-med23 ZDB-PUB-120927-24; (curved ventral) WT + MO1-med23 ZDB-PUB-120927-24
- tsc1a: (curved ventral) WT + MO1-tsc1a ZDB-PUB-081121-7
- agap1: (curved) TU + MO1-agap1 ZDB-PUB-191110-4
- hps1: (increased curvature) WT + MO2-hps1 ZDB-PUB-191130-2; (increased curvature) WT + MO1-hps1 ZDB-PUB-191130-2
- hes3: (increased distribution) her3<nch1/nch1> (WIK) ZDB-PUB-230126-4; (increased distribution) WIK + MO1-her3 ZDB-PUB-230126-4
- cactin: (decreased length) WT + MO1-cactin ZDB-PUB-100330-40
- ptpn12: (malformed) WT + MO1-ptpn12 ZDB-PUB-150808-6
- usp1: (curled) AB + MO1-usp1 ZDB-PUB-100105-30
- ipo8: (blood vasculature irregular spatial pattern) ipo8<idv8/idv8> (TU) ZDB-PUB-210520-9; (deformed) ipo8<idv8/idv8> (TU) ZDB-PUB-210520-9; (blood circulation decreased process quality) ipo8<idv8/idv8> (TU) ZDB-PUB-210520-9
- mafba: (decreased amount) mafba<b337/+> ZDB-PUB-181003-22
- nipbla (NIPBL cohesin loading factor a): (decreased length) AB + MO1-nipbla ZDB-PUB-111114-19; (branched) AB + MO1-nipbla ZDB-PUB-111114-19
- reep1: (reactive oxygen species increased amount) WT + MO1-reep1 ZDB-PUB-230226-61
- ccdc57 (coiled-coil domain containing 57): (increased amount) ccdc57<ouc2034/ouc2034> ZDB-PUB-230303-42; (curved) ccdc57<zf4094/zf4094> (AB) ZDB-PUB-230122-6; (curved ventral) ccdc57<zf4094/zf4094> (AB) ZDB-PUB-230122-6; 4 more
- jupa: (kinked) AB + MO1-jupa ZDB-PUB-090106-12
- cfdp1: (curved) WT + MO2-cfdp1 ZDB-PUB-230812-44; (increased curvature) AB + MO1-cfdp1 ZDB-PUB-171107-6
- eif3ha: (necrotic) AB + MO1-eif3ha ZDB-PUB-100105-30; (curled) AB + MO1-eif3ha ZDB-PUB-100105-30
- usp48: (necrotic) AB + MO1-usp48 ZDB-PUB-100105-30
- pycr3: (curved) WT + MO1-pycr3 ZDB-PUB-170214-54
- lyset: (curved) WT + CRISPR1-tmem251 + CRISPR2-tmem251 + CRISPR3-tmem251 + CRISPR4-tmem251 ZDB-PUB-220914-16
- fndc3a: (mislocalised) fndc3a<wue1/wue1> ZDB-PUB-190919-7; (kinked) fndc3a<wue1/wue1> ZDB-PUB-190919-7; (increased amount) fndc3a<wue1/wue1> ZDB-PUB-190919-7; 1 more
- hnrnpl2: (bent) AB + MO2-hnrnpl2 ZDB-PUB-210303-8; (bent) AB + MO1-hnrnpl2 ZDB-PUB-210303-8
- unm_ti216d: (quality) unm_ti216d<ti216d> ZDB-PUB-060503-2
- mpzl2b: (decreased length) WT + CRISPR2-mpzl2b + CRISPR3-mpzl2b + CRISPR4-mpzl2b + CRISPR5-mpzl2b ZDB-PUB-220519-10
- col6a1: (bent) AB + MO1-col6a1 ZDB-PUB-100330-28
- dnmt1: (curved ventral) WT + MO4-dnmt1 ZDB-PUB-061222-14
- erbb3b: (melanophore stripe has fewer parts of type melanocyte) erbb3b<utr2e1/utr2e1> ZDB-PUB-080602-12; (melanophore stripe decreased pigmentation) erbb3b<utr2e1/utr2e1> ZDB-PUB-080602-12; (melanocyte poorly differentiated) erbb3b<utr2e1/utr2e1> ZDB-PUB-080602-12
- usp8: (curled) AB + MO1-usp8 ZDB-PUB-100105-30; (curved) WT + MO1-usp8 ZDB-PUB-140404-13
- camk1db: (kinked) WT + MO1-camk1db ZDB-PUB-111129-20
- wnt8b: (deformed) TU + MO2-wnt8b ZDB-PUB-230827-51; (curved) TU + MO2-wnt8b ZDB-PUB-230827-51
- usp18: (curled) WT + MO1-usp18 ZDB-PUB-100105-30; (necrotic) WT + MO1-usp18 ZDB-PUB-100105-30
- washc5 (WASH complex subunit 5): (malformed) WT + MO1-washc5 ZDB-PUB-061227-37; (curved) washc5<zf3379/zf3379> ZDB-PUB-200518-12; (curved) WT + MO1-washc5 ZDB-PUB-061227-37; 1 more
- ankfn1a: (increased curvature) AB + CRISPR1-ankfn1a + CRISPR2-ankfn1a + CRISPR3-ankfn1a ZDB-PUB-221220-6
- rplp2b: (bent) AB + MO1-rplp2b ZDB-PUB-061229-22
- caprin2: (decreased size) TU + MO2-caprin2 ZDB-PUB-080908-2; (decreased size) TU + MO1-caprin2 ZDB-PUB-080908-2
- unm_dtdc27: (curved) unm_dtdc27<dtdc27> (TU) ZDB-PUB-060503-2
- aqb: (curved dorsal) aqb<to260b/to260b> ZDB-PUB-970210-11; (curved) aqb<to260b/to260b> ZDB-PUB-060503-2
- exoc5: (curved) exoc5<uab3/uab3> ZDB-PUB-170722-5; (curved) exoc5<sa23168/sa23168> ZDB-PUB-170722-5; (curved) WT + MO1-exoc5 ZDB-PUB-110517-8
- cobl: (curled) EKW + MO1-cobl ZDB-PUB-101209-18
- jag1b: (increased curvature) AB + MO9-jag1b ZDB-PUB-230601-32; (increased curvature) AB + MO3-jag1b ZDB-PUB-230601-32
- zfyve26: (kinked) AB + MO2-zfyve26 ZDB-PUB-120718-41; (deformed) AB + MO2-zfyve26 ZDB-PUB-120718-41; (increased curvature) AB + MO1-zfyve26 ZDB-PUB-120718-41; 1 more
- ap1m2: (kinked) WT + MO1-ap1m2 ZDB-PUB-100726-21
- tmem260: (curved) WT + MO1-tmem260 ZDB-PUB-170321-3
- elf3 (E74 like ETS transcription factor 3): (curved) AB + MO1-elf3 ZDB-PUB-221118-3; (kinked) AB + MO1-elf3 ZDB-PUB-221118-3; (kinked) AB + MO2-elf3 ZDB-PUB-221118-3; 1 more
- ca8: (cell apoptotic) AB + MO1-ca8 ZDB-PUB-121102-22; (curved) AB + MO1-ca8 ZDB-PUB-121102-22
- spns1: (regulation of lysosomal lumen pH decreased process quality) spns1<hi891Tg/hi891Tg> ZDB-PUB-211130-12
- adamts2a: (bent) TU + CRISPR1-adamts2a + CRISPR2-adamts2a + CRISPR3-adamts2a + CRISPR4-adamts2a ZDB-PUB-220924-22
- noto: (slow muscle cell decreased amount) noto<n1/n1> ZDB-PUB-200430-5; (quality) noto<la620> (AB) ZDB-PUB-060503-2; (somite increased distance post-vent region somite) noto<tm229/tm229> ZDB-PUB-970210-9
- syf2 (SYF2 pre-mRNA-splicing factor): (increased curvature) WT + MO1-syf2 ZDB-PUB-120327-13
- col2a1b: (curved ventral) AB + MO1-col2a1b ZDB-PUB-110425-4
- optn: (curved) TU + MO1-optn ZDB-PUB-121205-54; (curved) optn<sa143/sa143> ZDB-PUB-141021-3
- syne1b: (increased curvature) WT + MO1-syne1b ZDB-PUB-170615-9; (increased curvature) WT + MO2-syne1b ZDB-PUB-170615-9
- b4galt7: (decreased length) AB + MO2-b4galt7 ZDB-PUB-191223-18; (actin filament disorganized) AB + MO2-b4galt7 ZDB-PUB-191223-18
- prmt1: (curved) WT + MO1-prmt1 ZDB-PUB-110119-4; (truncated) WT + MO1-prmt1 ZDB-PUB-110119-4
- ift80: (increased curvature) WT + MO2-ift80 ZDB-PUB-070504-26; (increased curvature) WT + MO1-ift80 ZDB-PUB-070504-26
- dnm2b (dynamin 2b): (curved) AB + MO1-dnm2b ZDB-PUB-130308-23; (curved dorsal) AB + MO1-dnm2b ZDB-PUB-170214-186
- faslg: (increased curvature) AB + MO1-faslg ZDB-PUB-140730-3
- unm_tm243b: (curved) unm_tm243b<tm243b> ZDB-PUB-060503-2
- git2a (GIT ArfGAP 2a): (kinked) AB + MO1-git2a ZDB-PUB-101108-1
- hoxa13a: (bent) WT + MO1-hoxa13a ZDB-PUB-090227-5
- unm_m593: (curved ventral) unm_m593<m593> (AB) ZDB-PUB-970210-3
- chd7: (curved) chd7<ah517/ah517> (AB) ZDB-PUB-230910-59; (truncated) AB + MO1-chd7 ZDB-PUB-110914-18
- pnpla6: (increased curvature) WT + MO1-pnpla6 ZDB-PUB-141207-1; (curved) TU + MO1-pnpla6 ZDB-PUB-121004-11
- kap: (curved ventral) kap<ty236a/ty236a> ZDB-PUB-970210-5
- prpf8: (kinked) prpf8<gl1/gl1> ZDB-PUB-130708-8
- slt: (curved dorsal) slt<ty63/ty63> ZDB-PUB-970210-11; (curved) slt<ty63/ty63> ZDB-PUB-060503-2
- tfg: (curved) ml2Tg + MO1-tfg ZDB-PUB-220824-1; (curved) ml2Tg + MO2-tfg ZDB-PUB-220824-1
- nus1: (increased accumulation motor neuron cholesterol) WT + MO1-nus1 ZDB-PUB-210319-12
- vnk: (curved ventral) vnk<m609> (AB) ZDB-PUB-970210-3
- piwil2: (decreased length) WT + MO1-piwil2 ZDB-PUB-091221-8
- shank3a: (decreased length) WT + MO2-shank3a ZDB-PUB-150418-11
- ptpro (protein tyrosine phosphatase receptor type O): (curved) AB + MO1-ptpro ZDB-PUB-130211-5; (curved) AB + MO2-ptpro ZDB-PUB-130211-5
- arrb1: (curved ventral) WT + MO1-arrb1 ZDB-PUB-091120-6
- dcc: (movement quality) dcc<ts239/ts239> ZDB-PUB-970210-34; (movement quality) dcc<tm272b/tm272b> ZDB-PUB-970210-34
- usp12b: (curled) AB + MO1-usp12b ZDB-PUB-100105-30; (necrotic) AB + MO1-usp12b ZDB-PUB-100105-30
- zmiz2: (decreased size) WT + MO1-zmiz2 + MO4-tp53 ZDB-PUB-150429-15; (decreased size) WT + MO1-zmiz2 ZDB-PUB-150429-15; (decreased size) WT + CRISPR1-zmiz2 ZDB-PUB-150429-15
- unm_tm57b: (quality) unm_tm57b<tm57b> ZDB-PUB-060503-2
- ercc6: (curved) AB + MO2-ercc6 ZDB-PUB-150624-6
- pacsin3: (bent) WT + MO1-pacsin3 ZDB-PUB-091215-55; (decreased length) WT + MO1-pacsin3 ZDB-PUB-091215-55
- nipblb: (decreased length) AB + MO3-nipblb ZDB-PUB-131119-22; (curved) AB + MO3-nipblb ZDB-PUB-131119-22
- zbtb4: (curved dorsal) WT + MO2-zbtb4 ZDB-PUB-101101-4; (decreased size) WT + MO2-zbtb4 ZDB-PUB-101101-4; (decreased size) WT + MO1-zbtb4 ZDB-PUB-101101-4; 2 more
- kcna1a: (musculoskeletal movement increased magnitude) kcna1a<p181/p181> ZDB-PUB-210602-11
- rpl10a: (bent) rpl10a<myz1/myz1> (AB) ZDB-PUB-191204-19; (bent) AB + MO1-rpl10a ZDB-PUB-191204-19; (bent) AB + MO2-rpl10a ZDB-PUB-191204-19
- mpp7a (MAGUK p55 scaffold protein 7a): (quality) mpp7a<kca1/kca1> ZDB-PUB-060503-2; (curved ventral) WT + MO1-mpp7a ZDB-PUB-120105-46
- stac3: (decreased size) stac3<biu103/biu103> (AB) ZDB-PUB-241127-26
- uts2r3: (curved ventral) WT + MO1-uts2r3 ZDB-PUB-181114-25; (curved ventral) uts2r3<ouc2014/ouc2014> ZDB-PUB-181114-25; (curved ventral) WT + MO1-uts2r3 + MO2-uts2r3 ZDB-PUB-181114-25; 1 more
- wdr19 (WD repeat domain 19): (curved ventral) WT + MO1-wdr19 ZDB-PUB-171110-3
- szt2: (deformed) TU + MO1-szt2 ZDB-PUB-230827-51; (curved) TU + MO1-szt2 ZDB-PUB-230827-51
- exosc8: (decreased length) rw0Tg + MO2-exosc8 ZDB-PUB-140706-19; (decreased length) rw0Tg + MO1-exosc8 ZDB-PUB-140706-19
- appb: (decreased length) WT + MO1-appb ZDB-PUB-090814-7; (curved) WT + MO3-appb ZDB-PUB-120503-12; (decreased length) WT + MO3-appb ZDB-PUB-120503-12
- cfap20: (kinked) AB + MO1-cfap20 ZDB-PUB-221105-1; (curved) AB + MO1-cfap20 ZDB-PUB-221105-1; (curved) cfap20<ua5025/ua5025> (AB) ZDB-PUB-221105-1; 1 more
- bmerb1: (curved ventral) bmerb1<fdu302/fdu302> (TU) ZDB-PUB-200519-4
- usp5: (curled) AB + MO1-usp5 ZDB-PUB-100105-30
- rasl11b: (curved ventral) WT + MO1-rasl11b ZDB-PUB-080218-4; (curved ventral) WT + MO2-rasl11b ZDB-PUB-080218-4
- sf3b4: (decreased length) sf3b4<hi1159Tg/hi1159Tg> ZDB-PUB-230602-36
- gpc4: (deformed) gpc4<fr6/fr6> ZDB-PUB-110603-16; (notochord folded) gpc4<m119/m119> (AB) ZDB-PUB-970210-10; (decreased length) gpc4<m818/m818> ZDB-PUB-180405-9; 6 more
- unm_m415: (curved) unm_m415<m415> (AB) ZDB-PUB-060503-2; (curved ventral) unm_m415<m415> (AB) ZDB-PUB-970210-3
- ptger4a: (curved ventral) WT + MO2-ptger4a ZDB-PUB-140901-1
- med12: (curved lateral) med12<y82/y82> ZDB-PUB-180314-2
- toe1: (curved) AB/TU + MO2-toe1 ZDB-PUB-170117-3; (curved) AB/TU + MO1-toe1 ZDB-PUB-170117-3
- fkrp: (curved ventral) AB + MO3-fkrp ZDB-PUB-091215-30; (curved ventral) AB + MO1-fkrp ZDB-PUB-080515-15; (bent) AB + MO1-fkrp ZDB-PUB-080515-15; 3 more
- usp39 (ubiquitin specific peptidase 39): (curled) AB + MO1-usp39 ZDB-PUB-100105-30; (necrotic) AB + MO1-usp39 ZDB-PUB-100105-30
- tll1: (decreased length) WT + MO1-tll1 ZDB-PUB-040216-28; (quality) tll1<tt203a/tt203a> (TU) ZDB-PUB-060503-2; (quality) tll1<tf215a/tf215a> (TU) ZDB-PUB-060503-2; 18 more
- syn3: (kinked) AB + MO1-syn3 ZDB-PUB-221212-1
- stx4: (curved) AB/TU + MO1-stx4 ZDB-PUB-221115-8; (absence of anatomical entity) AB/TU + MO1-stx4 ZDB-PUB-221115-8; (absence of anatomical entity) AB/TU + MO2-stx4 ZDB-PUB-221115-8; 1 more
- cln3: (curved) TL + MO1-cln3 ZDB-PUB-160622-4; (curved) TL + MO2-cln3 ZDB-PUB-160622-4
- perp: (decreased length) WT + MO1-perp ZDB-PUB-041108-3
- swap70b: (curved) WT + MO4-swap70b ZDB-PUB-131122-18
- tmem216: (curved ventral) tmem216<uab13/uab13> (AB) ZDB-PUB-221220-6; (curved) AB + MO1-tmem216 ZDB-PUB-200522-20; (kinked) AB + MO1-tmem216 ZDB-PUB-200522-20
- sad: (curved ventral) sad<m367/m367> (AB) ZDB-PUB-970210-18
- wnt5b: (kinked) wnt5b<hi1780bTg/hi1780bTg> ZDB-PUB-020521-9; (decreased size) wnt5b<hi1780bTg/hi1780bTg> ZDB-PUB-020521-9; (quality) wnt5b<ta98/ta98> ZDB-PUB-060503-2; 19 more
- pomt1: (increased curvature) WT + MO1-pomt1 ZDB-PUB-100518-14
- atoh8: (decreased flexibility) AB + MO2-atoh8 + MO5-tp53 ZDB-PUB-100614-28; (decreased flexibility) AB + MO1-atoh8 + MO5-tp53 ZDB-PUB-100614-28
- ndst1b: (intersegmental vessel decreased mass density) y1Tg + MO1-ndst1b ZDB-PUB-091101-17; (malformed) y1Tg + MO1-ndst1b ZDB-PUB-091101-17
- cdh2: (curved dorsal) cdh2<p79emcf/p79emcf> ZDB-PUB-071210-3; (vacuolated) cdh2<tm101/tm101> ZDB-PUB-070912-10; (quality) cdh2<fr7/fr7> ZDB-PUB-060503-2; 14 more
- snai1b (snail family zinc finger 1b): (decreased length) WT + MO1-snai1b ZDB-PUB-071108-6
- tig: (ventro-lateral region increased accumulation melanocyte) tig<ta23/ta23> ZDB-PUB-970210-32; (curved) tig<ta23/ta23> ZDB-PUB-060503-2; (curved ventral) tig<ta23/ta23> ZDB-PUB-970210-32; 1 more
